Compound: Elacridar
Species: Homo sapiens
Database: DSigDB
Evidence: text mining of abstracts

Genes named with it (4):
- ABCC2 (ATP binding cassette subfamily C member 2): PMID 22238213, 23020847, 24396144, 24023367, 24023367, 24080682
- ABCG2 (ATP binding cassette subfamily G member 2 (JR blood group)): PMID 22611067, 23305710, 23397054, 21419632, 20621487, 22428727
- ATP1B1 (ATPase Na+/K+ transporting subunit beta 1): PMID 21439263, 21413912, 21826715, 24555822, 23619510
- CDT1 (chromatin licensing and DNA replication factor 1): PMID 22611067, 23305710, 23397054, 23397054, 21419632, 24398461
